Organism: Homo sapiens
Source: ChEA3 tissue library, skin
Content: genes co-expressed with the factor in samples of this tissue

Co-expressed genes (300):
BCL9L, MAPKAPK2, SRC, SLC9A1, RELA, PPP1R18, TPD52L2, TICAM1, ZDHHC5, TMEM184B, JOSD1, CANT1, PI4K2A, KLF16, SEC16A, DLST, ZNF777, WASF2, CRTC2, GSK3A, MAP7D1, EFHD2, CDC42EP1, ATXN2L, VAV2,
RAB11FIP5, CTDNEP1, VPS37C, UBE2Z, RAB35, ZFAND3, PATL1, PTPN23, CAPN1, GPR39, FLII, CAPNS1, ARHGDIA, VASP, RIC8A, ATN1, RAB5C, TNFRSF1A, FURIN, SERINC2, ZDHHC18, PXN, GNB1, CIZ1, HSF1,
ACTN4, RIPOR1, KLC2, SYVN1, EHD4, CDK16, SLC16A13, SZRD1, PLXNB2, MYH9, CSNK1D, IRAK1, ARHGEF2, ATXN7L3, YKT6, RP11-989E6.13, ACTN1, BCL2L1, ISY1-RAB43, MEF2D, HNRNPUL2-BSCL2, NDST1, GBF1, POM121C, GPC1,
STX5, TRIP10, CLSTN1, TFE3, CHMP4B, ARHGEF18, UBAP1, ELK1, CNOT12, RAB1B, CAMTA2, MARK2, MICALL1, GRINA, TNFAIP1, SSH3, FAM120A, CHTF8, FSCN1, PFN1, ZNF653, TNFRSF12A, ERF, PVR, RP1-130H16.18,
DNAJC5, PPARD, GMEB2, PIEZO1, MICAL2, SCAF1, TBC1D2, NCOR2, MSN, REXO1, CEP170B, LRRC8A, CHMP1A, MFN2, PITPNM1, PACS1, HOMER3, FPGS, TMED9, EHD1, KCTD5, P4HB, GNAI2, ARHGAP23, FBRS,
MGAT4B, GNB2, FZR1, CNOT3, SCAMP2, PLCD3, PPP6R1, ANKRD52, FOSL1, PPDPF, LASP1, NFE2L1, TOR4A, ZYX, LRRC73, PLXNA2, TAGLN2, IL4R, RPS6KA4, DAB2IP, KIRREL1, TNIP1, CD151, WDTC1, SCYL1,
TMEM63B, TMBIM1, EFNB1, ZNF865, ZNF598, SHC1, DLGAP4, LRRC59, SLC20A2, RP11-603B24.2, SLC1A5, TGFB1, MYOF, AARS1, ATP2A2, CDC25B, PPP1R9B, MISP, PPP2R5B, TXNDC11, POLR2A, ZC3H3, STIM1, TBC1D25, INF2,
RAI1, SEC61A1, AKT1S1, UPF1, PROB1, HGS, BCAR3, GRN, NELFB, MMP14, SRP68, BAIAP2L1, TESK1, AC006449.1, AC006449.2, CHPF, SEC24C, CLPTM1, ITPR3, OSMR, MRTFA, FSTL3, OTUD5, SLC7A5, BCAR1,
ATG9A, RHOBTB2, UBA1, SH3BP1, RALY, TRIM25, DIAPH1, TLE5, WIZ, ZBTB45, HIRA, FOXK2, QSOX1, MYO1C, MARK4, CIC, PROSER2, RRBP1, PEA15, ECE1, RNPEP, SLC52A2, ITGA3, KCTD11, LDLRAP1,
DVL3, MAP4, AP2B1, PRKACA, MAPK7, RPL28, TMEM250, SEMA4B, CDC42BPB, PCBP1, HDGF, RAD23A, ASCC2, EVI5L, DAPK3, GNA11, SORBS3, NPC1, CAPN2, POLDIP2, WNT9A, EHBP1L1, MST1R, G6PD, RNF167,
SREBF1, AJUBA, UBN1, AP2A1, EPAS1, PCNX3, PPRC1, CARD10, RARA, SMTN, PIP5K1A, NHSL3, MPRIP, ANP32B, B4GALT2, NRBP1, GNAS, SLC16A3, XPO6, OGDH, PDLIM4, PML, LAMP1, TRABD, APH1A,
BNC1, GPR107, AGRN, BET1L, EPHA2, TSSK5P, ZNF710, SAMD4B, PMEPA1, ZNF319, ZER1, TRAF7, SLC2A4RG, NIBAN2, IMPDH1, PORCN, ARTN, BAK1, GTF2H4, ARHGAP35, SLC44A2, ST14, NFKB2, ADAM15, SOX15

Transcription factor: ELF4 (E74 like ETS transcription factor 4)
